Gene list: Enterovirus B97 VP3
Species: Homo sapiens
Database: Enrichr library Virus-Host PPI P-HIPSTer 2020
Set type: human proteins that interact, or are predicted to interact, with a virus or viral protein
Resource: http://phipster.org/

Genes (47):
- C4BPB (complement component 4 binding protein beta)
- YWHAG (tyrosine 3-monooxygenase/tryptophan 5-monooxygenase activation protein gamma)
- CSNK2A1 (casein kinase 2 alpha 1)
- ICAM1 (intercellular adhesion molecule 1)
- YWHAZ (tyrosine 3-monooxygenase/tryptophan 5-monooxygenase activation protein zeta)
- SEZ6L2 (seizure related 6 homolog like 2)
- YWHAB (tyrosine 3-monooxygenase/tryptophan 5-monooxygenase activation protein beta)
- CD101 (CD101 molecule)
- BAG3 (BAG cochaperone 3)
- CFHR3 (complement factor H related 3)
- CSMD1 (CUB and Sushi multiple domains 1)
- SVEP1 (sushi, von Willebrand factor type A, EGF and pentraxin domain containing 1)
- YWHAH (tyrosine 3-monooxygenase/tryptophan 5-monooxygenase activation protein eta)
- STAT3 (signal transducer and activator of transcription 3)
- CFH (complement factor H)
- ATP1B1 (ATPase Na+/K+ transporting subunit beta 1)
- GABBR1 (gamma-aminobutyric acid type B receptor subunit 1)
- ITSN1 (intersectin 1)
- CFHR4 (complement factor H related 4)
- SELP (selectin P)
- CD46 (CD46 molecule)
- CSMD3 (CUB and Sushi multiple domains 3)
- SUSD4 (sushi domain containing 4)
- STAT1 (signal transducer and activator of transcription 1)
- YWHAQ (tyrosine 3-monooxygenase/tryptophan 5-monooxygenase activation protein theta)
- CSNK2A2 (casein kinase 2 alpha 2)
- GRB2 (growth factor receptor bound protein 2)
- CFHR1 (complement factor H related 1)
- CFHR5 (complement factor H related 5)
- EP300 (EP300 lysine acetyltransferase)
- SRC (SRC proto-oncogene, non-receptor tyrosine kinase)
- CSMD2 (CUB and Sushi multiple domains 2)
- SRPX (sushi repeat containing protein X-linked)
- TERF2 (telomeric repeat binding factor 2)
- YWHAE (tyrosine 3-monooxygenase/tryptophan 5-monooxygenase activation protein epsilon)
- NPM1 (nucleophosmin 1)
- FN1 (fibronectin 1)
- VCAM1 (vascular cell adhesion molecule 1)
- CD55 (CD55 molecule (Cromer blood group))
- C2 (complement C2)
- ATM (ATM serine/threonine kinase)
- APP (amyloid beta precursor protein)
- CD8A (CD8 subunit alpha)
- FBLN7 (fibulin 7)
- BRCA1 (BRCA1 DNA repair associated)
- SUMO2 (small ubiquitin like modifier 2)
- SFN (stratifin)
